Ectromelia virus ERPV apoptosis inhibitor
Homo sapiens, Enrichr library Virus-Host PPI P-HIPSTer 2020

Set type: human proteins that interact, or are predicted to interact, with a virus or viral protein
Resource: http://phipster.org/

Genes (32):
- YWHAB (tyrosine 3-monooxygenase/tryptophan 5-monooxygenase activation protein beta)
- H4C1 (H4 clustered histone 1)
- RBL1 (RB transcriptional corepressor like 1)
- STAT1 (signal transducer and activator of transcription 1)
- EP300 (EP300 lysine acetyltransferase)
- SRC (SRC proto-oncogene, non-receptor tyrosine kinase)
- EZR (ezrin)
- DYNC1H1 (dynein cytoplasmic 1 heavy chain 1)
- YWHAG (tyrosine 3-monooxygenase/tryptophan 5-monooxygenase activation protein gamma)
- APP (amyloid beta precursor protein)
- RAD23B (RAD23 nucleotide excision repair protein B)
- RBL2 (RB transcriptional corepressor like 2)
- BAD (BCL2 associated agonist of cell death)
- HSPA4 (heat shock protein family A (Hsp70) member 4)
- RB1 (RB transcriptional corepressor 1)
- SMAD3 (SMAD family member 3)
- PSMD4 (proteasome 26S subunit ubiquitin receptor, non-ATPase 4)
- VARS1 (valyl-tRNA synthetase 1)
- SFN (stratifin)
- STAT3 (signal transducer and activator of transcription 3)
- YWHAE (tyrosine 3-monooxygenase/tryptophan 5-monooxygenase activation protein epsilon)
- HSPA5 (heat shock protein family A (Hsp70) member 5)
- YWHAZ (tyrosine 3-monooxygenase/tryptophan 5-monooxygenase activation protein zeta)
- PCNA (proliferating cell nuclear antigen)
- YWHAH (tyrosine 3-monooxygenase/tryptophan 5-monooxygenase activation protein eta)
- HSPA8 (heat shock protein family A (Hsp70) member 8)
- PSMD1 (proteasome 26S subunit, non-ATPase 1)
- BAG3 (BAG cochaperone 3)
- BBC3 (BCL2 binding component 3)
- YWHAQ (tyrosine 3-monooxygenase/tryptophan 5-monooxygenase activation protein theta)
- GRB2 (growth factor receptor bound protein 2)
- BAK1 (BCL2 antagonist/killer 1)
